Organism: Mus musculus
Source: miEAA, GO Annotations indirect mature

microRNAs (37):
mmu-miR-144-3p, mmu-miR-148a-3p, mmu-miR-152-3p, mmu-miR-17-5p, mmu-miR-18a-5p, mmu-miR-19a-3p, mmu-miR-19b-3p, mmu-miR-205-5p, mmu-miR-20a-5p, mmu-miR-214-3p, mmu-miR-216a-5p, mmu-miR-217-5p, mmu-miR-21a-5p, mmu-miR-23a-5p, mmu-miR-26a-5p, mmu-miR-26b-5p, mmu-miR-301a-3p, mmu-miR-335-3p, mmu-miR-344d-3p, mmu-miR-344e-3p, mmu-miR-3473a, mmu-miR-365-3p, mmu-miR-369-3p, mmu-miR-374b-5p, mmu-miR-410-3p,
mmu-miR-466f-5p, mmu-miR-466h-5p, mmu-miR-466j, mmu-miR-466m-5p, mmu-miR-466q, mmu-miR-486a-5p, mmu-miR-494-3p, mmu-miR-499-5p, mmu-miR-568, mmu-miR-669m-5p, mmu-miR-687, mmu-miR-696

microRNA set: negative regulation of synaptic vesicle clustering (GO:2000808)
